GO term: UTP-C complex
Species: Xenopus tropicalis
Database: Gene Ontology annotations
Description: A protein complex that forms a subcomplex of the 90S preribosome. In S. cerevisiae, it is composed of Rrp7p, Utp22p, Ckb1p, Cka1p, Ckb2p and Cka2p.
Identifier: GO:0034456
Synonyms: Rrp7p-containing subcomplex of 90S preribosome
Parent terms: is a nuclear protein-containing complex; part of nucleolus; part of 90S preribosome
Aspect: cellular component
Evidence codes: IBA biological aspect of ancestor

Genes annotated directly (2):
- nol6 (nucleolar protein 6): part of, IBA
- rrp7a (ribosomal RNA processing 7 homolog A): part of, IBA
